keratosis
Homo sapiens, Harmonizome dataset DISEASES Curated Gene-Disease Association Evidence Scores

Set type: disease
Association: gene-disease associations by integrating evidence from manual literature curation
Measurement: association by literature curation

Genes (30):
MBTPS2 RSPO1 ATP2A2 KRT6C AAGAB AQP5 KRT14 KRT16 RHBDF2 GJB3 KRT6A POMP KRT17 GJB2 KRT9 LORICRIN KRT6B TRPV3 SNAP29 JUP SLURP1 GJB6 GJB4 CTSC KRT1
TAT DSP WNT10A SERPINB7 DSG1
